Disease: myocardial infarction
Species: Homo sapiens
Database: Rat Genome Database disease ontology annotations
Description: A coronary artery disease characterized by myocardial cell death (myocardial necrosis) due to prolonged ischaemia.
Identifier: DOID:5844
Synonyms: Cardiovascular Stroke; cardiovascular strokes; heart attack; Heart Attacks; LRP8-RELATED CONDITION; Myocardial Infarct
Parent terms: is a coronary artery disease; is a Myocardial Ischemia
Child terms with annotated genes: anterolateral myocardial infarction (2); ST Elevation Myocardial Infarction (5); Coronary Artery Disease, Autosomal Dominant 2 (2); No-Reflow Phenomenon (3); Cardiogenic Shock (8); Coronary Artery Disease, Autosomal Dominant 1 (1); acute myocardial infarction (54); myocardial stunning (4)
Evidence codes: EXP inferred from experiment; IAGP association of genotype and phenotype; IDA direct assay; IEA electronic annotation; IEP expression pattern; IMP mutant phenotype; ISO sequence orthology; TAS traceable author statement

Genes annotated directly (415):
- PROC: IEP PMID:10936861
- PARP1: ISO PMID:21282286
- PSMA6: EXP from CTD PMID:16845397 | susceptibility, IAGP from OMIM
- FGB: IAGP PMID:9437197; IEA from GAD PMID:15118671
- NR1H3: susceptibility, IAGP PMID:21903943
- SMAD4: treatment, ISO PMID:11087260
- CYP2R1: IAGP PMID:29804528
- VDAC1: EXP from CTD PMID:25488258
- NOS3: EXP from CTD PMID:10510054; IAGP PMID:11903359; IAGP PMID:12362496; 3 more | susceptibility, IAGP PMID:10531147 | treatment, ISO PMID:29311930
- CAV3: ISO PMID:12566108; ISO PMID:29438664
- TNF: EXP from CTD PMID:15883752; ISO PMID:11399901; ISO PMID:21362018
- CSF3: treatment, IDA PMID:15639484
- APOB: IEA from GAD PMID:15118671
- IL6R: ISO PMID:12123772
- SMAD3: ameliorates, ISO PMID:33409963
- PLAU: EXP from CTD PMID:1908371; IAGP PMID:20518747; IMP PMID:17653104; 1 more
- NPR1: susceptibility, IAGP PMID:14646971
- RETN: IEP PMID:18997620
- PTGIS: IAGP PMID:12040339; IAGP PMID:19040046; IAGP PMID:19327107 | susceptibility, IAGP PMID:19046748
- EDNRA: ISO PMID:12524016
- IL4R: ISO PMID:10807530
- SOCS1: ISO PMID:16377761
- THBD: EXP from CTD PMID:10627464
- MT-TL1: IAGP from ClinVar PMID:10799437
- TNFRSF1B: ISO PMID:21362018
- WDR12: EXP from CTD PMID:19198609
- CACYBP: ISO PMID:16440310
- MEF2A: TAS PMID:15811259
- MAPK1: ISO PMID:15653762
- ACVR2A: ISO PMID:32427381
- THBS1: ISO PMID:16179730
- NFE2L2: ISO PMID:24915518 | treatment, ISO PMID:23290949
- CKB: EXP from CTD PMID:12359538
- SDC1: ISO PMID:9237025
- GRIN2B: IAGP from ClinVar PMID:25741868
- ESR1: EXP from CTD PMID:14600184; IAGP from ClinVar; IAGP from OMIM; 2 more
- LAMP2: ISO PMID:24427319
- RORA: IEP PMID:29399125
- IL17A: ISO PMID:23096364
- F2: EXP from CTD PMID:10027711 | susceptibility, IAGP PMID:12480694
- LTA: EXP from CTD PMID:12426569; IAGP from ClinVar; IAGP PMID:12426569 | severity, IAGP PMID:23398946 | susceptibility, IAGP from OMIM
- AIMP1: ISO PMID:14732363
- TGFB1: EXP from CTD PMID:16310260; IEA from GAD PMID:15118671; ISO PMID:27121011 | susceptibility, IAGP PMID:16543493
- ERBB2: treatment, ISO PMID:26892146
- TTN: ISO PMID:12221049
- PDE3A: EXP from CTD PMID:19027736
- EPHB1: ameliorates, ISO PMID:28622474
- GH1: treatment, IDA PMID:12500159
- POSTN (periostin): ISO PMID:24212842
- KCNK2: ISO PMID:21683547
- TNFRSF12A: EXP from CTD PMID:20082609
- SELL: EXP from CTD PMID:10070497
- CYP11B1: ISO PMID:18689429
- ITGB3: EXP from CTD PMID:8598867; IAGP from ClinVar PMID:14629479; IAGP from ClinVar PMID:16199547; 6 more | susceptibility, IAGP PMID:10531147
- GPT: treatment, ISO PMID:32026788
- MIR196A2: IAGP PMID:32092393; IAGP PMID:38013659 | onset, IAGP PMID:32799231
- UTS2R: ISO PMID:15549273
- DYRK1A: treatment, ISO PMID:26067684
- DVL1 (dishevelled segment polarity protein 1): ISO PMID:15256074
- MEOX2: ISO PMID:24155330
- EPHX2 (epoxide hydrolase 2): ISO PMID:19716829
- S100B: EXP from CTD PMID:9788975; ISO PMID:19910580
- TGFBR1: ISO PMID:10198196
- CYBA: ISO PMID:11243862; ISO PMID:18762777
- PHACTR1: EXP from CTD PMID:19198609; IEP PMID:33460763; ISO PMID:26098115 | severity, IAGP PMID:26086777 | susceptibility, IAGP PMID:19198609; IAGP PMID:25738804; IAGP PMID:25838425
- CCL2 (C-C motif chemokine ligand 2): IAGP PMID:16116069; ISO PMID:18459941 | treatment, ISO PMID:18753699
- ADD1: IAGP PMID:17082469
- CCT7: IAGP from ClinVar PMID:24213632
- SLC27A1: ISO PMID:17034771
- RBP4: IEP PMID:25142320
- MMP13: ISO PMID:15782494
- TFPI: IDA PMID:15630488; IEP PMID:14656922 | treatment, ISO PMID:21229253
- CD40LG: IEP PMID:17635572
- PAPPA: EXP from CTD PMID:11586954 | susceptibility, IAGP PMID:17700210
- ADRB1 (adrenoceptor beta 1): IEA from GAD PMID:15118671; ISO PMID:17143192
- INHBB: ISO PMID:32427381
- IL1RN: EXP from CTD PMID:18474815
- MSTN (myostatin): ISO PMID:32427381
- ANGPT2: ISO PMID:16714360
- ATM: EXP from CTD PMID:24358288; ISO PMID:24358288
- SH2B3: EXP from CTD PMID:19198610
- ALDH2: IAGP PMID:12452318
- TLR4: IAGP PMID:15864121; IAGP PMID:18549840
- CCR2 (C-C motif chemokine receptor 2): IAGP PMID:12719858; IAGP PMID:12853162
- CSNK2A1: ISO PMID:15090263
- DAG1: treatment, ISO PMID:12034665
- GGT1: EXP from CTD PMID:19419996
- SOD2: EXP from CTD PMID:12160945; IEP PMID:2313102; ISO PMID:14575298; 1 more
- TNFRSF11B: IEP PMID:15926884
- MIP: IAGP from ClinVar PMID:25741868
- CASP3: EXP from CTD PMID:25450231 | ameliorates, ISO PMID:28622474 | treatment, ISO PMID:27904666
- BRAP: EXP from CTD PMID:19198608
- IL1B: EXP from CTD PMID:11743230; ISO PMID:23143013; ISO PMID:23237935 | ameliorates, ISO PMID:33389498
- PON1: IAGP PMID:10610741; IAGP PMID:10978258
- COL1A1 (collagen type I alpha 1 chain): treatment, ISO PMID:25636075
- MDH2: ISO PMID:9753871
- KCNN4: susceptibility, IAGP PMID:19644414
- HADH: ISO PMID:11481570
- SLC27A6: ISO PMID:17034771
- GP1BA: IAGP PMID:15269835
- CDKN1B: ISO PMID:22492676 | treatment, ISO PMID:22492676
- FGG: treatment, ISO PMID:31734577
- COL6A3: IAGP PMID:30226566
- F13A1: EXP from CTD PMID:17393027; IAGP from OMIM; IAGP from ClinVar PMID:11057856; 2 more
- ACTA2: EXP from CTD PMID:24358288
- GJA5: treatment, ISO PMID:29428663
- MIR320A: treatment, ISO PMID:19380620
- PLA2G7: IEP PMID:19644070
- NGF: IEP PMID:20360245 | treatment, IMP PMID:20360245
- NLK: ISO PMID:26861724
- GSR: treatment, ISO PMID:25119867
- ADRB2: ISO PMID:12400771 | susceptibility, IAGP PMID:15520258
- CRP: IEP PMID:22446866; IEP PMID:9761079; ISO PMID:21046814
- ANXA5: IEP PMID:8814351; ISO PMID:16501019 | susceptibility, IAGP PMID:12200370
- ANGPT1: ISO PMID:15364619
- CTLA4: IAGP PMID:17652883
- APOC3: IAGP from ClinVar PMID:25741868; IEA from GAD PMID:15118671
- ALOX5AP: IAGP PMID:14770184; IEA from GAD PMID:15118671
- GATM: ISO PMID:31972362
- ITGA3: ISO PMID:19041328
- HIF1A: ISO PMID:15247145; ISO PMID:18484163 | ameliorates, ISO PMID:28622474 | treatment, IMP PMID:15999059
- BAK1: EXP from CTD PMID:29122578
- LEFTY1: ameliorates, ISO PMID:33409963
- CFTR: ISO PMID:23221371
- MIR25: ISO PMID:28887629
- ADORA3: EXP from CTD PMID:12160945
- CKM: EXP from CTD PMID:12359538
- GCLC: EXP from CTD PMID:12598062; IAGP from ClinVar; IAGP PMID:12598062; 2 more | susceptibility, IAGP from OMIM
- GJA4: IAGP PMID:12477941; IAGP PMID:15982495; IAGP PMID:16677656
- PCSK2 (proprotein convertase subtilisin/kexin type 2): IAGP PMID:20036365
- ITGA2: IAGP PMID:10194421 | susceptibility, IAGP PMID:16697311
- AKT1: IEP PMID:20467748; ISO PMID:20352476
- CSNK2B: ISO PMID:15090263
- PHLDA3 (pleckstrin homology like domain family A member 3): EXP from CTD PMID:34351043
- FGF1: treatment, IDA PMID:24200746
- TXNRD1: ISO PMID:18515646
- CHI3L1: IEP PMID:18480670
- CYP2J2: susceptibility, IAGP PMID:17126841
- EGLN1: ISO PMID:16765982
- TNNI3: EXP from CTD PMID:12359538
- C8B: ISO PMID:7515561
- EDNRB: ISO PMID:12524016
- PRKD1: treatment, ISO PMID:26064267
- MIR143: ISO PMID:28887629; ISO PMID:29728596
- CD59: ISO PMID:7515561
- SDC4: IEP PMID:11372670
- MX1 (MX dynamin like GTPase 1): IEP PMID:29399125
- RAD50: treatment, ISO PMID:15623426
- TNNT2: IEP PMID:15226628
- CAT: EXP from CTD PMID:21600015; ISO PMID:14575298
- CSF2: ISO PMID:21326109
- PPARA: IAGP PMID:18549840
- EPAS1: ISO PMID:15247145; ISO PMID:18484163
- PDE5A (phosphodiesterase 5A): ISO PMID:17339532
- NONO: ameliorates, ISO PMID:35247074
- APEX1: susceptibility, IAGP PMID:18712175
- UBD: ISO PMID:29438664
- SRSF1: treatment, ISO PMID:26067684
- CYP11B2 (cytochrome P450 family 11 subfamily B member 2): ISO PMID:18689429
- ECE1: IEP PMID:9607404
- MT-ND2: IAGP PMID:15262184
- ATP5F1D: ISO PMID:29300489 | treatment, ISO PMID:23809007
- MGP: susceptibility, IAGP PMID:11073842
- LDHA: EXP from CTD PMID:3279722
- GHRH: treatment, ISO PMID:24373935
- ATP1A1: EXP from CTD PMID:29702141
- LRPAP1: susceptibility, IAGP PMID:12394648
- ZEB2: ISO PMID:24155330
- IFNA2 (interferon alpha 2): EXP from CTD PMID:3597002
- MYH6: ISO PMID:15090263
- VDAC2: treatment, ISO PMID:20601275
- IGF1R: ISO PMID:8682060
- LRP8: EXP from CTD; IAGP from ClinVar; IAGP from ClinVar PMID:25741868; 1 more | onset, IAGP PMID:17847002 | susceptibility, IAGP from OMIM
- PLCB3: ISO PMID:9521338
- MAPK8: ameliorates, ISO PMID:28622474
- VCAN: ISO PMID:16311904
- AGTR1: IEA from GAD PMID:15118671; ISO PMID:9652322 | susceptibility, IAGP PMID:16061119
- ACE: EXP from CTD PMID:1328889; IEA from GAD PMID:15118671; ISO PMID:21975128 | susceptibility, IAGP PMID:7555560 | treatment, ISO PMID:15671045; ISO PMID:23959549
- ABCC6: IAGP from ClinVar; IAGP from ClinVar PMID:10811882; IAGP from ClinVar PMID:10954200; 6 more
- TREM1: ameliorates, ISO PMID:25840803 | disease progression, IEP PMID:25840803
- SELP: IAGP PMID:12165563; IEP PMID:21162967; ISO PMID:21567088 | susceptibility, IEP PMID:17391113
- BNIP3: ISO PMID:24427319
- PLAUR (plasminogen activator, urokinase receptor): IEP PMID:12393744; ISO PMID:20952728
- XRCC3: susceptibility, IAGP PMID:18712175
- MIR155: treatment, ISO PMID:31207208
- CYP1B1: ameliorates, ISO PMID:33389498
- NRIP1: EXP from CTD PMID:22503866
- HSD11B2: EXP from CTD PMID:17587755; ISO PMID:17587755
- PRKCE: EXP from CTD PMID:16782078; ISO PMID:28887629
- BAX (BCL2 associated X, apoptosis regulator): EXP from CTD PMID:20079142
- HGF: IEP PMID:12419930 | treatment, IDA PMID:16570015
- SMAD2: ameliorates, ISO PMID:33409963 | treatment, ISO PMID:11087260
- ACVR2B: ISO PMID:32427381
- LCAT: ISO PMID:16640830
- NDUFB5: treatment, ISO PMID:24692845
- NRG1: treatment, IDA PMID:24200746; IDA PMID:27993643; ISO PMID:26892146
- PLAT: EXP from CTD PMID:10171637; IAGP PMID:11848437 | treatment, IDA PMID:7994806
- IL10: EXP from CTD PMID:15883752 | susceptibility, IAGP PMID:15466015
- INHBA (inhibin subunit beta A): ISO PMID:14993131; ISO PMID:32427381
- MIR30E: ISO PMID:25950484
- GATA4: EXP from CTD PMID:20200331 | treatment, ISO PMID:23948075
- ADIPOR2: ISO PMID:16415076
- UTS2: ISO PMID:15549273
- JAK2: susceptibility, ISO PMID:22749532
- LCN2: ameliorates, ISO PMID:27800610
- SERPINE1: ISO PMID:16053971 | susceptibility, IAGP PMID:12477941
- SOD3: IDA PMID:14592844; IEP PMID:14592844
- MIR208A: ISO PMID:26861724 | treatment, ISO PMID:26688617
- G6PD: treatment, ISO PMID:20462747
- SLPI: treatment, ISO PMID:23361363
- ADORA1: EXP from CTD PMID:12160945
- CXCL12: ISO PMID:11820456; ISO PMID:19187644
- MIR30C1 (microRNA 30c-1): EXP from CTD PMID:34217758
- MIR223: ISO PMID:29608885
- BCL2: EXP from CTD PMID:19027736
- MFF: EXP from CTD PMID:23867156 | treatment, ISO PMID:23867156
- FLT1: ISO PMID:16714360
- MAP3K5 (mitogen-activated protein kinase kinase kinase 5): treatment, ISO PMID:22635076
- OPRK1: ISO PMID:15076225
- CD14: IAGP PMID:10195920; IAGP PMID:14587643
- TNC: ISO PMID:11454990
- MIAT: EXP from CTD PMID:17066261 | susceptibility, IAGP from OMIM
- NR3C2: EXP from CTD PMID:16413583
- ANG: IMP PMID:18462761
- NOS2: EXP from CTD PMID:10090345; ISO PMID:11399901; ISO PMID:15221344 | treatment, ISO PMID:26192027
- NFKBIA: treatment, ISO PMID:19616538
- RYR1: ISO PMID:12824280
- PLCB1 (phospholipase C beta 1): ISO PMID:9521338
- EPO: EXP from CTD PMID:19337937 | treatment, IDA PMID:21415704
- ISL1: ISO PMID:22727192 | ameliorates, IDA PMID:29482621
- CCN1: ISO PMID:15117851
- IL18: ameliorates, ISO PMID:33389498
- SPARC: ISO PMID:12826287
- ADIPOQ: disease progression, ISO PMID:21326342
- CCL5: ISO PMID:18954648
- NCAM1 (neural cell adhesion molecule 1): ISO PMID:19853610; ISO PMID:23462508
- APOH (apolipoprotein H): IDA PMID:15322656; ISO PMID:12826288
- CD36: severity, ISO PMID:22128087
- KCNJ2: treatment, ISO PMID:23647964
- MTOR: ISO PMID:20352476 | treatment, ISO PMID:23773982
- EDN2: ISO PMID:10573185
- F5: EXP from CTD PMID:9531249 | susceptibility, IAGP PMID:15131548
- TEK: ISO PMID:16714360
- ITGB1: treatment, ISO PMID:28367125
- TNFRSF14: ISO PMID:18353719
- WRN: IAGP PMID:9021029
- COL3A1: treatment, ISO PMID:25636075
- VEGFB: IMP PMID:17975666
- LGALS2: EXP from CTD PMID:15129282; IAGP from ClinVar | susceptibility, IAGP from OMIM; IAGP PMID:15129282
- HFE: susceptibility, IAGP PMID:10491370
- MIR125B2: EXP from CTD PMID:29122578
- GCLM: EXP from CTD PMID:12081989; IAGP from ClinVar | susceptibility, IAGP from OMIM
- APOE: EXP from CTD PMID:10587578; IAGP PMID:10090925; IEA from GAD PMID:15118671 | susceptibility, IAGP PMID:17217375
- BCL2L1: EXP from CTD PMID:20079142; ISO PMID:17467744
- HMGB1: EXP from CTD PMID:21113057 | treatment, ISO PMID:23188125
- DAB2IP: EXP from CTD PMID:20622881 | onset, IAGP PMID:20622881
- PTN: ISO PMID:17925408
- F3: treatment, ISO PMID:21229253
- NPPA: EXP from CTD PMID:11743230; IAGP PMID:12514664; ISO PMID:16087130
- MEF2C: treatment, ISO PMID:23948075
- REN: EXP from CTD PMID:1668233 | susceptibility, IEP PMID:1759997
- PDGFD: EXP from CTD PMID:41871475; ISO PMID:21767547
- DDIT3: EXP from CTD PMID:25450231
- MFN2: treatment, ISO PMID:20886221
- RANBP1: ISO PMID:25341891
- GPX1: susceptibility, IEP PMID:14573732
- APOA1: IAGP from ClinVar PMID:25741868; IDA PMID:20176799; IEA from GAD PMID:15118671 | treatment, ISO PMID:31734577
- COL4A1: susceptibility, IAGP PMID:18077766
- CCR3: ISO PMID:18954648
- MIR30A: treatment, ISO PMID:29849775
- AGER: ISO PMID:19910580 | susceptibility, IAGP PMID:16728681
- ATG7: ISO PMID:24427319
- P2RY12: EXP from CTD PMID:19334620
- TGFBR2: ISO PMID:10198196
- F7: EXP from CTD; IAGP from ClinVar; IAGP from OMIM; 10 more | susceptibility, IAGP PMID:9420338
- FZD2 (frizzled class receptor 2): ISO PMID:9142123
- COL6A2: IEP PMID:29399125
- AGT: EXP from CTD PMID:16413583; IAGP PMID:11393670; IEA from GAD PMID:15118671; 1 more | susceptibility, IAGP PMID:17299437
- NPPB: IDA PMID:17639095; ISO PMID:17256064; ISO PMID:19858735
- MAPK14: ameliorates, ISO PMID:33409963
- TNFRSF1A: ISO PMID:15117889; ISO PMID:20651834; ISO PMID:21362018
- LINC01588: EXP from CTD PMID:35258167
- HAMP: ISO PMID:19615879
- CFL1: treatment, ISO PMID:24292258
- TGFB2 (transforming growth factor beta 2): ISO PMID:14575314
- APOA4: IEA from GAD PMID:15118671 | susceptibility, IAGP PMID:7958503
- CCNA2: ISO PMID:23634243
- ICAM1 (intercellular adhesion molecule 1): EXP from CTD PMID:10070497 | treatment, ISO PMID:23139358
- MAP1LC3A: treatment, ISO PMID:20079142
- AHSG: IEP PMID:19029462
- HMOX1: ISO PMID:12392996; ISO PMID:20925964
- PEBP1: ISO PMID:17089028
- TBX5: treatment, ISO PMID:23948075
- GSN: IEP PMID:9142022 | ameliorates, ISO PMID:28622474
- ITIH4: IDA PMID:10486281
- VWF (von Willebrand factor): ISO PMID:19435557
- SHH: treatment, ISO PMID:20052412
- TNFSF11 (TNF superfamily member 11): IEP PMID:18298349
- PIK3CG: ISO PMID:20056919
- CREB1: EXP from CTD PMID:19027736
- TP53: ISO from CTD PMID:24358288
- MMP9: EXP from CTD PMID:16310260; IEP PMID:15118287; ISO PMID:14729404; 3 more | susceptibility, IAGP PMID:17893005
- KDM5B: ameliorates, ISO PMID:36481938
- RPS6KB1: ISO PMID:16540832
- ITGAM: treatment, ISO PMID:29933226
- TM6SF2 (transmembrane 6 superfamily member 2): EXP from CTD PMID:24633158
- FGFR2: ameliorates, ISO PMID:19358330
- VEGFA (vascular endothelial growth factor A): IEP PMID:10652191; ISO PMID:11399901 | treatment, ISO PMID:25936512
- PGF: IDA PMID:22114497; ISO PMID:20649603; ISO PMID:21329947
- CASR: ISO PMID:22527939
- PTGS2: IAGP PMID:15138244
- PPARGC1A: EXP from CTD PMID:22503866; IEP PMID:22087236; ISO PMID:22503866
- LGALS3: EXP from CTD PMID:29769800
- FN1: ISO PMID:19695229
- MDK: ISO PMID:9568069
- MESP1: treatment, IMP PMID:32550911
- MMP3: IAGP PMID:15467919
- GSTK1: ISO PMID:33762941
- SPP1: IDA PMID:12939547; ISO PMID:14500723
- MIR761 (microRNA 761): EXP from CTD PMID:23867156
- IL18BP: IDA PMID:19805173
- KDM6A: ISO PMID:30887465
- AVPR1A: ISO PMID:16423716
- ATP5PO: treatment, ISO PMID:24692845
- MIR499A: IAGP PMID:32092393
- LOX: ISO PMID:14553832
- LPA: IAGP PMID:18775538
- MLXIPL: susceptibility, IAGP PMID:24448738
- MMP7: ISO PMID:16769909
- NPM1: ISO PMID:21444791
- BRINP3: susceptibility, IAGP PMID:18430236
- SIRT3: treatment, ISO PMID:24471974
- KDR: IDA PMID:16698275 | treatment, ISO PMID:25936512
- MIR145: EXP from CTD PMID:29956747 | ameliorates, ISO PMID:32890431 | treatment, ISO PMID:30146700
- FGA: treatment, ISO PMID:31734577
- LRP1: susceptibility, IAGP PMID:12402342
- CCN2: ISO PMID:18167060 | treatment, ISO PMID:29849775
- KIF6: EXP from CTD PMID:21943003; IAGP PMID:18222354 | treatment, IAGP PMID:20403483
- CIITA: susceptibility, IAGP PMID:15821736
- CREM: EXP from CTD PMID:19027736
- KLK1 (kallikrein 1): EXP from CTD PMID:12411458; IAGP PMID:17022964
- C8A (complement C8 alpha chain): ISO PMID:7515561
- NLRP3: ameliorates, ISO PMID:33389498
- KLF13: EXP from CTD PMID:29122578
- H19: ameliorates, ISO PMID:33389498
- IGF1: ISO PMID:19295919 | severity, IAGP PMID:16635594
- FTO (FTO alpha-ketoglutarate dependent dioxygenase): IAGP PMID:20031593; IAGP PMID:26772723; ISO PMID:29997116 | treatment, ISO PMID:29997116
- LIPG: susceptibility, IAGP PMID:17526978
- MAP3K7: ISO PMID:16183734 | treatment, ISO PMID:27121011
- OLR1: EXP from CTD PMID:12646194; IAGP from ClinVar | susceptibility, IAGP from OMIM; IAGP PMID:12646194
- CASP1: ameliorates, ISO PMID:33389498 | severity, ISO PMID:17303764
- FLT3LG: treatment, ISO PMID:24184252
- GJA1: ISO PMID:22841862; ISO PMID:22969867 | treatment, ISO PMID:29428663
- CYBB: ISO PMID:11243862
- MMP2: EXP from CTD PMID:16310260; ISO PMID:10773235; ISO PMID:11179039
- F12: susceptibility, IAGP PMID:16411408
- HSD11B1 (hydroxysteroid 11-beta dehydrogenase 1): ISO PMID:28522730 | ameliorates, ISO PMID:26465199
- DCN: ISO PMID:16311904
- SFRP2: ISO PMID:19079247; ISO PMID:19109969
- IL6: EXP from CTD PMID:15883752 | treatment, ISO PMID:31734577
- CS: ISO PMID:34416105 | severity, ISO PMID:1877670
- GSK3B: EXP from CTD PMID:16716347 | treatment, ISO PMID:16565311
- PECAM1: IAGP PMID:15488875 | onset, IAGP PMID:11795274
- BIRC5: ISO PMID:15081314
- CAMK2D: treatment, ISO PMID:26067684
- MIA3: EXP from CTD PMID:19198609
- ERBB4: treatment, ISO PMID:26892146
- OPA1: treatment, ISO PMID:20886221
- EGLN3: ISO PMID:16765982
- TRPV1: ISO PMID:27671317
- SOD1: EXP from CTD PMID:21600015; ISO PMID:11864929 | treatment, IMP PMID:22006090
- MMP1: IDA PMID:15009768; IMP PMID:19797822; ISO PMID:11179039; 1 more | susceptibility, IAGP PMID:16210545
- BDKRB2: ISO PMID:12489796
- FABP3: IEP PMID:8326460
- ADIPOR1 (adiponectin receptor 1): ISO PMID:16415076
- GUCY1A1 (guanylate cyclase 1 soluble subunit alpha 1): IAGP from ClinVar PMID:24213632
- MIR423: EXP from CTD PMID:24253456; IAGP PMID:38013659
- MTHFR: IAGP PMID:10090925 | susceptibility, IAGP PMID:19272686
- HSPA5 (heat shock protein family A (Hsp70) member 5): EXP from CTD PMID:25450231
- PLN: EXP from CTD PMID:16026515 | treatment, ISO PMID:23781262; ISO PMID:26067684
- TXN: IEP PMID:14677813
- CTSB: ISO PMID:19958779
- FGFR1: ISO PMID:17439742
- SIRT1: ISO PMID:20089851
- C7: ISO PMID:15724448
- EDN1: ISO PMID:10573185 | severity, IEP PMID:17893002
- BDKRB1: ISO PMID:12489796
- LPL: susceptibility, IAGP PMID:18823627
- CLU: treatment, IDA PMID:20854280
- ADRA2B: IAGP PMID:12535806
- MIF: IEP PMID:11589847; ISO PMID:12704210
- REG1A: ISO PMID:15778284
- FOS: ISO PMID:27601012
- FIS1: ISO PMID:24427319
- MMP14: IDA PMID:16461815
- DAB2: ISO PMID:20666606; ISO PMID:21762377
- EPOR: ISO PMID:21415704
- GP6: IAGP PMID:12417295 | onset, IAGP PMID:11571236 | sexual dimorphism, IAGP PMID:11571236 | susceptibility, IAGP PMID:11571236 | treatment, IMP PMID:22814400
- C1QTNF6: ISO PMID:25962701
- ACE2: ISO PMID:15671045 | treatment, ISO PMID:23959549
- TNFSF4: EXP from CTD; IAGP PMID:15750594 | susceptibility, IAGP from OMIM
- GCH1 (GTP cyclohydrolase 1): treatment, ISO PMID:26192027; ISO PMID:32782412
- DGKZ: EXP from CTD PMID:17071729
- TBX3: ISO PMID:19341743
- BECN1 (beclin 1): EXP from CTD PMID:20079142 | treatment, ISO PMID:20079142
- MYH7: EXP from CTD PMID:11743230; ISO PMID:15090263
- LDLR: IAGP from ClinVar PMID:10570905; IAGP from ClinVar PMID:10882754; IAGP from ClinVar PMID:1301956; 1 more
- AK1: treatment, ISO PMID:22229508
- OPRD1: ISO PMID:12798419; ISO PMID:15076225
- C3: ISO PMID:16996480 | treatment, ISO PMID:31734577
- ADAMTS1: ISO PMID:15625312
- HSPD1: ISO PMID:17202668
- HP: EXP from CTD PMID:16597321; IAGP PMID:2613263 | susceptibility, IAGP PMID:3990081
- TIMP2: EXP from CTD PMID:24358288
- YBX1: ISO PMID:16002047

Shown not to apply (20):
- F5 : no association, IAGP PMID:10590188
- LRP8 : no association, IAGP PMID:18592168
- HFE : no association, IAGP PMID:12850485
- ANXA5 : no association, IAGP PMID:16025836
- PECAM1 : no association, IAGP PMID:15265022
- ALOX5AP : no association, IAGP PMID:19046748
- TH (tyrosine hydroxylase): no association, IAGP PMID:16139102
- ITGA2 : no association, IAGP PMID:15227729
- LTA : no association, IAGP PMID:15175864
- PHACTR1 : no association, IAGP PMID:33460763
- APOA4 : no association, IAGP PMID:10428310
- CD14 : no association, IAGP PMID:17436151
- KIF6 : no association, IAGP PMID:19371834; IAGP PMID:20927332; IAGP PMID:26997531
- CIITA : no association, IAGP PMID:17183695
- APOA1 : no association, IAGP PMID:10428310
- GP6 : no association, IAGP PMID:20723028
- ADD1 : no association, IAGP PMID:16420563
- AGTR1 : no association, IAGP PMID:9857918
- APOC3 : no association, IAGP PMID:10428310
- ITGB3 : no association, IAGP PMID:9716140

Further genes annotated to more specific terms (45):
FGD5-AS1 MIR21 GATA5 MALAT1 SQSTM1 PLCG1 IL33R PF4 CTNNB1 GPX3 IL4 JUP ARHGAP17 CAD SDHB IL33 DRAM1 MIR146A ZEB1 SERPING1 MT-CO2 CACNG4 ACTB DSC2 PPBP
CRELD1 AHCY IKBKG GATA6 MIR126 ABCB1 ATP2A2 PTEN LRP6 ATP5MC2 MIR17 TBX1 IDH2 CDH5 IFNGR2 SDHA RIT2 IFNG CASP7 RHOA
